Organism: Homo sapiens
Source: DIANA-TarBase v9 (part 2 of 2)

Targets supported by HITS-CLIP, PAR-CLIP, continued:
ASPM ATF7 ATP1A1 ATP1B1 ATP2A2 ATP5MC1 ATP5MC3 ATP6V1A ATR ATXN1L ATXN2L ATXN7L3 AUTS2 B4GALT1 BAG1 BAG6 BAHCC1 BAHD1 BBX BCL7B BCL9 BCL9L BDH1 BICD2 BIN1
BLTP1 BLTP2 BRAF BRD2 BRD4 BRD7 BRINP1 BRWD1 BTBD3 BTF3 BZW2 C5orf24 C6orf136 CAB39 CABIN1 CACUL1 CALD1 CALR CALU CAMTA1 CAND1 CANX CARM1 CASTOR2 CBX2
CBX6 CCAR2 CCND2 CCNF CD151 CD47 CDC42BPA CDC45 CDCP1 CDK13 CDKN1A CELF1 CEP350 CFDP1 CHD4 CHD8 CHD9 CHID1 CHMP2B CIC CIT CLASP1 CLIP1 CLPTM1 CLSTN1
CLTC CNOT1 CNOT12 CNOT3 CNOT8 CNP COPG1 COPZ1 COX15 CPEB4 CPS1 CPSF1 CPSF6 CREBL2 CRIM1 CROT CSE1L CSNK1E CSTF2T CTDSPL2 CTNNA1 CTNNB1 CTNND1 CTSA DAB2IP
DAG1 DCAF7 DDOST DDX17 DDX24 DDX56 DDX6 DENND4B DHCR24 DHX15 DHX30 DHX8 DICER1 DIP2B DLG3 DNAJB2 DNMBP DNMT1 DOCK1 DOCK7 DOT1L DSP DST DUSP16 DUSP5
DYNLL1 DYNLL2 EEA1 EEF2 EGLN2 EIF2A EIF3A EIF3L EIF4G2 ELF3 ELK1 EML4 ENAH ENHO ENSG00000284773 EP300 EPAS1 EPC1 ETS1 ETS2 EWSR1 EXT2 EZR FAM120A FAM168A
FAM168B FAM241B FAR1 FASN FASTKD5 FAT1 FAU FBN2 FBRSL1 FBXW7 FGFR1OP2 FLNB FLNC FOXJ3 FOXK1 FOXP1 FRS2 FSTL1 GABPB1 GALC GATAD2B GCN1 GDI1 GHITM GNAI1
GNAI3 GNAQ GNB1 GNPTAB GOLGA3 GPAA1 GPI GPRC5B GRIN2B GSK3B GTF2F1 GTF3C4 H1-3 H1-4 H2AX HDAC4 HECA HECTD1 HIC2 HIF1A HIF1AN HIP1 HIPK1 HIPK2 HIVEP3
HLA-B HMGA1 HNRNPF HNRNPUL1 HNRNPUL2 HSP90AB1 HSPA8 HTT HUWE1 IL17RD ILF3 IMMT INO80D INTS5 IPO5 IPO8 IQSEC1 IRAK1 IRS2 ITGA5 ITPRID2 ITPRIPL2 ITSN1 ITSN2 JAGN1
JARID2 JKAMP KANK2 KARS1 KAT6A KCMF1 KDM5B KDM6B KHSRP KIF5B KITLG KLC2 KLF11 KLF3 KLHDC2 KMT2C LAMB2 LAMC1 LAMP2 LCOR LDLR LIMA1 LIMK2 LMAN1 LMO4
LPP LRRC1 LRRC41 LSM14A LTBP3 LYSMD3 MACF1 MAD2L1 MAML1 MAP1B MAP3K3 MAP7 MAPK3 MAPK8IP3 MAPT MARCHF9 MARS1 MAST2 MAST3 MAST4 MBNL1 MCM10 MCM2 MCM3 MCM4
MCM7 MCMBP MED10 MED13 MFGE8 MGRN1 MIDEAS MIDN MINDY2 MKI67 MKNK2 MLEC MLLT10 MPLKIP MRPL52 MRTFA MRTFB MSL1 MTHFD2 MTMR14 MTOR MTPN MYC MYH14 MYH9
MYO10 MYO18A MYT1L NAA50 NAP1L1 NBR1 NCBP3 NCOA3 NCOA4 NCOA6 NDFIP2 NDRG3 NDUFA8 NDUFAF5 NECAP1 NEO1 NFATC3 NFE2L1 NFIC NFKB1 NFYA NHSL3 NIN NIPBL NIPSNAP1
NISCH NOC2L NONO NOP56 NOP58 NOP9 NR2F1 NRAS NSD1 NSD2 NUCKS1 NUDT21 NUMA1 NUP153 NUP205 OTUD7B OXSR1 PACRGL PACSIN2 PAFAH1B1 PANK1 PBRM1 PCDH7 PCDHA9 PCF11
PCGF5 PCM1 PCNP PDAP1 PDCD10 PDCD11 PDE12 PDIA6 PDIK1L PDZD8 PEF1 PFDN5 PHC2 PHF13 PHF3 PI4KB PIEZO1 PIGS PIGW PIK3R1 PINK1 PITPNM3 PKM PKN2 PLAGL2
PLBD2 PLD3 PLEC PLPPR3 PLTP PLXNA1 PNPLA6 POGK POGZ POLD2 POLR1A PPP2R1A PPP2R1B PRDM2 PRKAR2A PRKCE PRKCSH PRNP PRPF8 PRR14L PRRC2A PRRC2C PRUNE2 PSAP PSMD14
PSMD2 PTBP2 PTGFRN PTPN14 PTPRF PUM1 PUM2 PURA PURB PXN QRICH1 QSER1 QSOX1 R3HDM1 R3HDM2 RAB3B RAB6A RAB7A RACGAP1 RAD54L2 RALGPS2 RAN RANBP10 RANBP2 RBBP8
RBFOX2 RBM10 RBM14 RBM23 RBM33 RBM4B RC3H1 RC3H2 RCC2 RCOR1 RDH11 RETSAT REV3L RFTN1 RFX3 RGMA RHOU RIOK3 RNF10 RNF11 RNF213 RNF44 RNPEPL1 RPL32 RPL5
RPN2 RPS19 RPS6KA4 RTF1 RUBCN S100A14 S100PBP SACK1G SAMD8 SART1 SCAF4 SCAI SCARB2 SCYL2 SDC4 SEC23A SEC24C SEMA4C SEMA6A SENP3 SENP5 SETD1A SEZ6L2 SF3A1 SF3B1
SF3B2 SF3B3 SFT2D2 SHKBP1 SIK3 SIN3A SIPA1L1 SKI SLC26A11 SLC2A1 SLC2A13 SLC38A1 SLC38A2 SLC44A1 SLC6A8 SLC6A9 SLC7A1 SMARCC1 SMARCD1 SMG1 SMG7 SMU1 SNAP91 SND1 SNRNP200
SNX3 SON SOX4 SOX9 SP3 SPAG5 SPATA13 SPECC1 SPTBN1 SRCAP SREBF1 SRRM1 SRRM2 SRSF10 SSRP1 STAG1 STAU1 STK25 STK38L STRN3 STT3A STT3B SURF4 SWAP70 SYNE2
TAF1 TAF5L TAGLN2 TAOK1 TAOK2 TAP2 TBC1D25 TBCC TBL1XR1 TCF3 TENT4A TET3 TFIP11 TGFBI THAP12 THRAP3 TIMP2 TLN1 TLN2 TM2D3 TM9SF2 TMBIM1 TMED9 TMEM129 TMEM168
TMEM18 TMEM203 TMEM243 TMPO TNRC18 TNRC6B TNRC6C TOB2 TONSL TOP2B TOPORS TP53 TP53INP1 TRAF4 TRIB1 TRIM44 TRIM8 TRIO TRIP12 TRRAP TSC2 TSPAN1 TTI1 TTYH3 TUBB6
TXNRD1 UBA1 UBE2J1 UBE4A UBE4B UBN1 UBR4 UFL1 UIMC1 UNC13B UNK UNKL USP34 USP42 USP8 USP9X VARS1 VCPIP1 VKORC1L1 VMP1 WDR26 WEE1 WRNIP1 XPO1 YOD1
YWHAQ YWHAZ ZBED6 ZBTB20 ZBTB34 ZBTB38 ZCCHC2 ZCCHC24 ZCCHC3 ZFAND5 ZFC3H1 ZFHX4 ZFP36L2 ZMIZ1 ZMIZ2 ZNF207 ZNF281 ZNF292 ZNF362 ZNF431 ZNF516 ZNF609 ZNF768 ZNF777 ZZEF1

Targets supported by HITS-CLIP, PAR-CLIP, qCLASH (78):
ABL2, ACACA, ADSL, AGO2, ARHGEF12, ASXL1, BAZ2A, BRWD3, C17orf58, CAD, CAPRIN1, CCNA2, CDK16, CDV3, CNPPD1, CREBBP, CRTAP, CSNK1D, DAXX, DDIT4, DDX21, DNM2, DYNC1H1, FLNA, FMNL2,
FTL, FUS, FZD6, GTF2B, H3-5, HCFC1, HMGA2, HSPG2, IPO13, IPO7, KDM3B, KHNYN, KMT2D, LEMD3, LGALS1, MED28, MLLT6, MMD, MSL2, MT-ND4, NF1, NOL6, NOTCH1, NOTCH2, NSUN2,
PABPC1, PALM2AKAP2, PHF20L1, PITPNA, PLK2, PMAIP1, POLR2B, POU2F1, PPP1R12A, PPP4R3A, RIC8B, RPLP0, RPS16, RPS6KC1, RRM1, SCD, SP4, TMEM131, TPD52L2, U2AF2, UBE2K, UGCG, USP19, WDR45B, WNK1,
XPO7, YARS1, ZWINT

Targets supported by HITS-CLIP, qCLASH (70):
AGFG1 AK5 ALG13 AMIGO2 ANGEL2 ANK3 ANKRD13A ANKRD28 APOLD1 ARFGEF2 BICC1 CCT2 CCT7 COPE CSNK1A1 CYTH3 DAPK1 DIP2C DOCK11 ENSG00000250264 ENSG00000284431 FOS GRHPR HADHA HEATR5B
HERPUD2 HSF1 HSPA9 IFT70B KIF3A LEPROT LIN7C LRRK1 MAPK14 MOB1A MTDH MZT1 NBAS NR1D1 PBX3 PDHA1 PDSS1 PEX5 PHF8 PROSER1 PRPF4 PRPS1 PSMD6 PSMD8 PTEN
RPS6KA3 RSBN1L SIRT1 SPTLC2 SRP68 SYNE1 TBC1D12 TMEM120A TNKS2 TRAM1 TUT7 UACA UBR5 USP12 USP47 VPS13B WDR4 ZBTB11 ZC2HC1A ZNHIT1

Targets supported by Luciferase Reporter Assay (6):
PAK4, HTR2C, CSF1R, BMP6, BDNF, MAOA

Targets supported by Luciferase Reporter Assay, PAR-CLIP (1):
- SH3PXD2A (SH3 and PX domains 2A)

Targets supported by Luciferase Reporter Assay, PAR-CLIP, Western Blot, qPCR (1):
SP1

Targets supported by Microarrays (5):
- ASCL1 (achaete-scute family bHLH transcription factor 1)
- CHGA (chromogranin A)
- DOK4 (docking protein 4)
- NPTX2 (neuronal pentraxin 2)
- SLC35D3 (solute carrier family 35 member D3)

Targets supported by Microarrays, PAR-CLIP (1):
RFXANK

Targets supported by Microarrays, qCLASH (1):
- NHP2 (NHP2 ribonucleoprotein)

Targets supported by PAR-CLIP (1101):
ABCB8, ABCB9, ABCF1, ABHD8, ABR, ACADVL, ACAP2, ACE, ACP1, ACTN4, ACVR1B, ADAMTS14, ADAMTS15, ADGRA2, ADH5, ADNP2, ADPGK, ADSS1, AEN, AGPAT1, AGRN, AHCYL1, AHDC1, AHSA1, AK2,
AKAP1, AKAP12, AKAP6, AKIRIN2, AKR1A1, AKT1S1, ALDH3A2, ALG2, ALG8, ALKBH5, ALOXE3, ALPI, AMER1, AMOTL2, ANKIB1, ANKRD11, ANKRD13D, ANKRD17, ANKRD33B, ANXA11, AOC3, AP2A2, AP3B1, APAF1, APEX1,
APEX2, APH1A, APMAP, APTX, ARAP1, AREL1, ARF3, ARF5, ARHGAP27, ARHGAP39, ARHGAP45, ARHGAP5, ARHGEF19, ARHGEF37, ARIH2, ARL14EP, ARL2BP, ARMCX5-GPRASP2, ARPC2, ARPC4, ASB3, ASF1B, ASIC3, ASXL2, ATF1,
ATF4, ATG16L1, ATG5, ATL1, ATL2, ATP13A1, ATP13A3, ATP1B3, ATP2B1, ATP2B4, ATP2C1, ATP5IF1, ATP6V0B, ATP6V0E1, ATP6V1E1, ATP8B3, ATPAF2, AUP1, B3GALT6, B3GNT5, BASP1, BCL11A, BCL2L11, BCOR, BCR,
BEND3, BICRA, BIRC5, BMPR2, BOP1, BPNT2, BRD10, BROX, BRPF1, BSDC1, BTBD19, BTBD9, C11orf58, C1GALT1, C21orf58, C6orf120, C8orf58, CAMTA2, CAPG, CAPN1, CAPN15, CAPN2, CAPN7, CAPZA2, CAPZB,
CARD11, CASP8AP2, CAST, CBLC, CCDC12, CCDC9B, CCM2, CCN1, CCNT1, CCR5, CCR6, CCT3, CCT6A, CD164, CD276, CD4, CD74, CD83, CDC20, CDC42EP3, CDC42SE2, CDC5L, CDCA5, CDH3, CDK1,
CDK5RAP2, CDKN2AIP, CDX2, CDYL, CELF6, CELSR3, CENPF, CENPI, CENPL, CENPO, CENPV, CEP128, CEP295, CEP43, CEP55, CERS2, CFAP20, CHD2, CHDH, CHERP, CHP1, CHST12, CIB2, CIPC, CKB,
CKS2, CLDN15, CLDN4, CLDND1, CLNS1A, CLPB, CNKSR3, CNNM4, CNPY2, CNTF, COL16A1, COL1A1, COL6A2, COLGALT1, COMMD2, COPS7A, COPS9, COX20, CPNE7, CRAMP1, CREB3L2, CREBZF, CRK, CRPPA, CRTC2,
CRTC3, CSNK2A1, CSRNP2, CSRP1, CTDSPL, CTIF, CTNNBL1, CTSC, CXCL1, CXCL8, CXXC5, CYB5B, CYTH2, CYTIP, D2HGDH, DAPK2, DARS2, DCAKD, DCTPP1, DDHD1, DDX18, DDX3X, DDX49, DDX5, DDX51,
DDX54, DEDD, DENND4A, DESI2, DGCR8, DHTKD1, DHX38, DHX9, DIAPH3, DIDO1, DISP2, DNAAF5, DNAJA3, DNAJB11, DNAJB12, DNTTIP1, DOCK9, DSEL, DSG2, DSN1, DSTYK, DTD1, DUSP2, DUSP6, DUSP7,
DVL2, DYRK2, E2F2, E2F3, ECEL1, ECM1, EDC4, EDEM1, EGR1, EHBP1L1, EHMT1, EHMT2, EIF1AX, EIF1B, EIF2B2, EIF3B, EIF3D, EIF4A3, EIF4G1, EIF5A, ELFN2, ELL, ELMO2, EMC1, EMC10,
EMC7, EMG1, ENC1, ENGASE, ENSG00000241489, ENSG00000260272, ENSG00000270299, ENTREP3, EP400, EPDR1, EPRS1, EPSTI1, ERAL1, ERF, ERLIN2, ERVK3-1, ESPL1, ESYT1, ETV3, EVI2A, EXOSC4, EXPH5, EYA1, F11R, FAM171A1,
FAM171A2, FAM217B, FBL, FBXO28, FBXW11, FBXW5, FCHSD2, FHIP2B, FKBP4, FLCN, FMO4, FN1, FNDC3B, FNIP1, FOXE3, FOXJ2, FOXM1, FRAS1, FURIN, FXR2, FYRD1, G3BP1, G3BP2, GABRQ, GADD45GIP1,
GALNT9, GAS7, GATM, GCLC, GDE1, GDF11, GET3, GGA1, GGNBP2, GID4, GJB3, GLCCI1, GLE1, GLOD4, GMPPB, GNA11, GNA13, GON4L, GPATCH2L, GPCPD1, GPR108, GRAMD1A, GRINA, GRPEL1, GSE1,
GSTA4, GTF2A1, GTF3C5, GTPBP2, GUCA1B, GUK1, H2AC4, H2BC8, HAPSTR1, HBP1, HCN3, HDAC7, HDGF, HDIP1, HDLBP, HEG1, HELZ2, HIVEP2, HJURP, HK1, HLCS, HM13, HNF4G, HNRNPH1, HNRNPM,
HNRNPR, HNRNPU, HOXA9, HOXB6, HPCAL1, HSBP1, HSP90AA1, HTRA4, IARS1, ICMT, IER3, IFNGR1, IFRD2, IFT140, ILRUN, IMPA1, IMPDH2, INF2, INO80E, INPPL1, INTS1, INTS11, IQSEC2, IRAK4, IRS1,
ITGA3, ITGA6, ITGB1, ITGB4, ITM2C, ITPK1, ITPR3, JAG2, JAK2, JAK3, JCAD, JMJD1C, JMJD6, JMY, JOSD1, JPT2, JTB, JUNB, JUP, KAT14, KAT6B, KAT8, KATNA1, KBTBD6, KCNH6,
KCNJ14, KCTD15, KDM1A, KDM5A, KDM5C, KIAA2013, KIDINS220, KIF21B, KIF26A, KIFC1, KIFC3, KIRREL1, KLC1, KLF13, KLF16, KLF5, KLHDC10, KLHL18, KLHL28, KLHL36, KLHL42, KMT2B, KPNA1, KPNA2, KPNA6,
KREMEN1, KRR1, KRT18, KRT76, KRTCAP2, KRTCAP3, KXD1, LAD1, LAMA5, LAMC2, LAMTOR5, LARGE2, LATS1, LCP1, LDAH, LDHA, LENG8, LETM1, LGMN, LHFPL2, LHX2, LHX4, LHX6, LIF, LIPT1,
LMNA, LMNB1, LMNB2, LMTK2, LONP1, LRP3, LRP5, LRRC58, LSM14B, LSM4, LSM7, LSS, MAF1, MAGED1, MAP4, MAP4K3, MAPKAP1, MARF1, MAVS, MAX, MBD1, MBD2, MBNL3, MCFD2, MCL1,
MCM5, MED1, MED12, MED13L, MED15, MED31, MED7, MEGF8, MET, METTL3, MFAP3, MFN2, MGAT5, MIIP, MIMS1, MINPP1, MLXIP, MON1A, MON1B, MPHOSPH10, MPP7, MPRIP, MPZL3, MRC2, MRPL18,
MRPL22, MRPS2, MRPS34, MSN, MST1R, MT-ND2, MTA2, MTCH1, MTCL2, MTF1, MTMR3, MTMR4, MTNR1B, MTSS2, MTUS1, MUC13, MUC5B, MUS81, MXD1, MYH11, MYO19, NAB1, NAB2, NACA, NACC2,
NAF1, NARS1, NAT10, NBN, NCAPG, NCBP1, NCBP2AS2, NCLN, NCOR2, NDEL1, NDRG1, NEDD8, NELFB, NEU3, NF2, NFKBIB, NFXL1, NFYB, NKD1, NKIRAS2, NLGN2, NMT1, NMU, NOLC1, NOTCH3,
NPC1L1, NPM1, NR2C2, NR2C2AP, NRBP1, NRDE2, NRP1, NSF, NSMAF, NTSR1, NUCLEOLIN, NUF2, NUP188, NUP210, NUP43, NUP58, NUP98, NUSAP1, NXT1, OAS3, OCLN, OMA1, ORMDL1, ORMDL3, OS9,
OSCP1, OSER1, OSGIN2, OST4, OTULIN, OXR1, P4HB, PABIR1, PAF1, PAFAH1B2, PAIP1, PAN2, PARP1, PARP2, PATJ, PBX2, PCBD1, PCBP1, PCNX3, PDE4D, PDE9A, PDIA4, PDXK, PEA15, PER1,
PES1, PFDN2, PGD, PHF1, PHF5A, PHGDH, PHKG2, PHLDA1, PHLDA3, PIAS4, PIF1, PIGO, PIGT, PIK3R2, PIM3, PJA2, PKP3, PLA2G6, PLAGL1, PLCD3, PLCG1, PLCG2, PLD2, PLK1, PLK3,
PLPBP, PLXNB2, PMEPA1, PNPLA2, PNPLA4, PODXL2, POFUT1, POLE, POLR2A, POLRMT, POMGNT1, POMK, PPAN-P2RY11, PPARD, PPIA, PPIL1, PPP1CA, PPP1CB, PPP1R13L, PPP1R14B, PPP2R5D, PPP3R1, PPP4R2, PPP5C, PPT1,
PRAME, PRELID3A, PREPL, PRKCD, PRKD2, PRMT1, PRMT2IP, PRMT7, PROCR, PRPF3, PRPF39, PRR14, PRSS36, PSEN1, PSMA7, PSMB1, PSMB7, PSMD3, PTAR1, PTBP1, PTCD3, PTER, PTP4A2, PTPN21, PTTG1,
PUS1, PXK, RAB11A, RAB11FIP2, RAB11FIP4, RAB14, RAB23, RAB5C, RAB8A, RABEPK, RAD23B, RAF1, RAI1, RALBP1, RALY, RANBP3, RANBP6, RANGAP1, RANGRF, RAP1GAP, RAP1GAP2, RARS2, RASSF1, RAVER1, RB1CC1,
RBBP6, RBL1, RBM15, RBM24, RBM25, RBM26, RBM38, RBM42, RDH13, REEP4, REPIN1, RETREG1, RETREG2, REXO1, REXO4, RFC3, RFFL, RFX5, RGMB, RHOF, RHOT2, RICTOR, RIMKLA, RNF103, RNF111,
RNF126, RNF13, RNF31, RNF38, RNPEP, RPL15, RPL23, RPL3, RPL8, RPLP2, RPP14, RPP38, RPRD1A, RPRD2, RPS21, RPS3, RPS4X, RPS6KA1, RPTOR, RPUSD2, RPUSD3, RREB1, RRP36, RTEL1, RTL6,
RTN4, RTN4R, RUNDC1, RUSC2, RUSF1, RUVBL1, RYBP, S100A6, SACK1D, SACK1H, SACS, SAMD4A, SAP18, SARS1, SART3, SATB2, SBNO1, SCAF1, SCAF8, SCARB1, SCNN1A, SCRIB, SCRN1, SDC1, SDC2,
SDF4, SDR39U1, SEC22A, SEC23B, SEC24D, SEC61A1, SELENON, SELENOS, SEMA4B, SEMA6B, SEPTIN10, SEPTIN11, SERINC1, SERINC2, SERP1, SESN2, SETD5, SETDB1, SETX, SFN, SFPQ, SGMS1, SGPL1, SH2D3A, SH3BP5,
SHARPIN, SHC1, SHISA5, SHLD3, SIM2, SIPA1L3, SIRAL1, SKIDA1, SLAIN2, SLAMF7, SLC12A4, SLC16A5, SLC19A1, SLC19A2, SLC1A5, SLC25A3, SLC25A38, SLC25A4, SLC30A7, SLC35A4, SLC35B1, SLC35B2, SLC35E4, SLC35F6, SLC39A1,
SLC39A14, SLC3A2, SLC45A4, SLC48A1, SLC4A2, SLC6A13, SLC6A6, SLC75A1, SLC9A5, SLCO4A1, SLTM, SMAD3, SMARCA4, SMARCA5, SMARCB1, SMARCC2, SMARCD2, SMC1A, SMIM14, SMURF1, SMYD5, SNAPC4, SNRK, SNRPA, SNX8,
SOCS5, SP2, SPATA2, SPATS2L, SPEG, SPHK2, SPINT1, SPINT2, SPRY2, SPRY4, SREBF2, SRP14, SRPRA, SRPRB, SRSF6, SRSF7, SSH1, SSH2, SSR2, ST14, STAT2, STAT3, STAT5B, STEAP2, STIP1,
STK36, STRN4, SUCLG1, SUGP1, SUPT6H, SUV39H1, SUV39H2, SYMPK, SZRD1, SZT2, TAB2, TACC3, TAF7, TAP1, TAPBP, TARS1, TATDN1, TBC1D30, TBC1D9B, TBCB, TCERG1, TCF20, TCF25, TCF7L1, TCF7L2,
TCOF1, TCTN3, TEAD1, TERF1, TERF2, TES, TEX2, TFB2M, TFE3, TGFB1, TGFB2, TGFBR2, TGOLN2, THOC7, TJP2, TJP3, TK1, TKT, TMA16, TMBIM6, TMC4, TMC6, TMED10, TMED7, TMEM127,
TMEM179B, TMEM209, TMEM250, TMEM258, TMEM259, TMEM62, TMEM63B, TMEM86A, TMOD3, TMSB10, TNFRSF10A, TNFRSF21, TNIP2, TNKS, TNRC6A, TOLLIP, TOMM7, TOP1, TOR1AIP2, TOX2, TOX4, TPBG, TPM3, TPST2, TRAF7,
TRAM2, TRAPPC1, TRIB3, TRIL, TRIM14, TRIM28, TRIM65, TRIP4, TRMT1, TRMT61A, TROAP, TRPS1, TSC22D1, TSC22D4, TSPAN14, TSPAN15, TSPAN33, TSPEAR, TSPO, TSR1, TUBAL3, TUBB, TUBB4B, TUFM, TUT1,
TXLNG, TXNDC5, TXNIP, UBA52, UBE2D1, UBE2D2, UBE2D3, UBE2H, UBE2I, UBE2M, UBE3C, UBL5, UBN2, UBP1, UBTF, UCHL5, UHRF1, UHRF2, UMAD1, UNC5B, UPF1, USH1G, USP1, USP10, USP11,
USP14, USP20, USP28, USP39, USP4, UTP15, VANGL1, VCL, VGF, VGLL4, VIM, VPS39, WASF2, WBP11, WDR1, WDR74, WDR82, WDR83OS, WIZ, WNK2, WNK4, WSB2, WWP1, XPO4, XRCC3,
XRCC6, YAF2, YAP1, YBX3, YIPF5, YWHAG, ZBTB1, ZBTB35, ZC3H14, ZC3H4, ZC3H7B, ZC3HAV1, ZCCHC17, ZDHHC20, ZFAND2A, ZFAND3, ZFAT, ZFP28, ZFP36L1, ZFTA, ZKSCAN1, ZMYND8, ZNF2, ZNF217, ZNF226,
ZNF24, ZNF254, ZNF316, ZNF35, ZNF445, ZNF451, ZNF469, ZNF493, ZNF503, ZNF506, ZNF518B, ZNF598, ZNF628, ZNF644, ZNF646, ZNF649, ZNF652, ZNF667, ZNF706, ZNF76, ZNF787, ZNF84, ZNF92, ZNFX1, ZSWIM8,
ZZZ3

Targets supported by PAR-CLIP, qCLASH (37):
CLTA DAD1 DCBLD2 DPM2 EEF1G FAF1 FBRS FEM1B FLII FOXD1 FOXK2 HNRNPA1 KDM2A MT-ND5 NET1 NFKB2 NT5E NUFIP2 ONECUT2 OTUD5 PICALM PTDSS1 RELA RNF139 SECISBP2L
SETD1B SKA3 SLC25A5 SLC35A2 SLC7A5 SPINDOC TATDN2 TMEM245 TSPAN17 TUBA1B YTHDF2 ZNF608

Targets supported by qCLASH (90):
- ENSG00000228144
- SHROOM4 (shroom family member 4)
- ARSD (arylsulfatase D)
- CHM (CHM Rab escort protein)
- STARD7 (StAR related lipid transfer domain containing 7)
- NPC2 (NPC intracellular cholesterol transporter 2)
- CCDC80 (coiled-coil domain containing 80)
- MT-ATP6 (mitochondrially encoded ATP synthase 6)
- CRY2 (cryptochrome circadian regulator 2)
- SGSM1 (small G protein signaling modulator 1)
- ARL4D (ARF like GTPase 4D)
- KDSR (3-ketodihydrosphingosine reductase)
- UBL4A (ubiquitin like 4A)
- PREX2 (phosphatidylinositol-3,4,5-trisphosphate dependent Rac exchange factor 2)
- ENSG00000285779
- LAMTOR1 (late endosomal/lysosomal adaptor, MAPK and MTOR activator 1)
- H1-2 (H1.2 linker histone, cluster member)
- DACH1 (dachshund family transcription factor 1)
- ECPAS (Ecm29 proteasome adaptor and scaffold)
- FRMD8 (FERM domain containing 8)
- UQCRC1 (ubiquinol-cytochrome c reductase core protein 1)
- COA7 (cytochrome c oxidase assembly factor 7)
- GATB (glutamyl-tRNA amidotransferase subunit B)
- DGKI (diacylglycerol kinase iota)
- BAX (BCL2 associated X, apoptosis regulator)
- AGPS (alkylglycerone phosphate synthase)
- CLN3 (CLN3 lysosomal/endosomal transmembrane protein, battenin)
- TMBIM4 (transmembrane BAX inhibitor motif containing 4)
- ARHGEF26 (Rho guanine nucleotide exchange factor 26)
- MT-ATP8 (mitochondrially encoded ATP synthase 8)
- ENSG00000286007
- ITPR2 (inositol 1,4,5-trisphosphate receptor type 2)
- DTL (denticleless E3 ubiquitin protein ligase adapter)
- BPTF (bromodomain PHD finger transcription factor)
- MT-CO1 (mitochondrially encoded cytochrome c oxidase I)
- ARL4C (ARF like GTPase 4C)
- STK39 (serine/threonine kinase 39)
- AKR1B1 (aldo-keto reductase family 1 member B)
- PRELID1 (PRELI domain containing 1)
- ENTPD7 (ectonucleoside triphosphate diphosphohydrolase 7)
- VAT1 (vesicle amine transport 1)
- RPL14 (ribosomal protein L14)
- MT-CYB (mitochondrially encoded cytochrome b)
- ZNF548 (zinc finger protein 548)
- PTBP3 (polypyrimidine tract binding protein 3)
- PWWP2A (PWWP domain containing 2A)
- RAB3GAP1 (RAB3 GTPase activating protein catalytic subunit 1)
- ACTR6 (actin related protein 6)
- TVP23B (trans-golgi network vesicle protein 23 homolog B)
- HIC1 (HIC ZBTB transcriptional repressor 1)
- C19orf33 (chromosome 19 open reading frame 33)
- PAX8 (paired box 8)
- SMPD4 (sphingomyelin phosphodiesterase 4)
- KDM2B (lysine demethylase 2B)
- TMTC2 (transmembrane O-mannosyltransferase targeting cadherins 2)
- SSU72L6 (SSU72 like 6)
- NECAP2 (NECAP endocytosis associated 2)
- IGSF10 (immunoglobulin superfamily member 10)
- BLTP3A (bridge-like lipid transfer protein family member 3A)
- RPL36A (ribosomal protein L36a)
- INPP5B (inositol polyphosphate-5-phosphatase B)
- MFAP1 (microfibril associated protein 1)
- MTCL1 (microtubule crosslinking factor 1)
- ENSG00000271741
- INTS4 (integrator complex subunit 4)
- TPI1 (triosephosphate isomerase 1)
- CYTH1 (cytohesin 1)
- RAB32 (RAB32, member RAS oncogene family)
- NKX2-3 (NK2 homeobox 3)
- EIF3CL (eukaryotic translation initiation factor 3 subunit C like)
- TMEM65 (transmembrane protein 65)
- TDP2 (tyrosyl-DNA phosphodiesterase 2)
- IER5L (immediate early response 5 like)
- SEC11A (SEC11 homolog A, signal peptidase complex subunit)
- RBMS1 (RNA binding motif single stranded interacting protein 1)
- LOC128125822 (uncharacterized LOC128125822)
- DNAAF4 (dynein axonemal assembly factor 4)
- PRPS1L1 (phosphoribosyl pyrophosphate synthetase 1 like 1)
- SLC15A4 (solute carrier family 15 member 4)
- BAP1 (BRCA1 associated deubiquitinase 1)
- RPL13A (ribosomal protein L13a)
- DSG3 (desmoglein 3)
- RAB35 (RAB35, member RAS oncogene family)
- STK16 (serine/threonine kinase 16)
- SLC35F5 (solute carrier family 35 member F5)
- ARHGAP42 (Rho GTPase activating protein 42)
- GNAS (GNAS complex locus)
- SF3B4 (splicing factor 3b subunit 4)
- ATL3 (atlastin GTPase 3)
- DUSP1 (dual specificity phosphatase 1)

microRNA: hsa-miR-22-3p
